Organism: Homo sapiens
Source: Gene Ontology annotations
Aspect: biological process
Evidence codes: IEA electronic annotation

Genes annotated directly (2):
- ADORA1 (adenosine A1 receptor): involved in, IEA
- PTGER1 (prostaglandin E receptor 1): involved in, IEA

GO term: negative regulation of circadian sleep/wake cycle, non-REM sleep
Any process that stops, prevents or reduces the duration or quality of non-rapid eye movement (NREM) sleep.
Identifier: GO:0042323
Synonyms: down regulation of circadian sleep/wake cycle, non-REM sleep; down-regulation of circadian sleep/wake cycle, non-REM sleep; downregulation of circadian sleep/wake cycle, non-REM sleep; negative regulation of non-REM sleep
Parent terms: is a negative regulation of circadian sleep/wake cycle, sleep; is a regulation of circadian sleep/wake cycle, non-REM sleep
Regulates: negatively regulates circadian sleep/wake cycle, non-REM sleep
